Lauryl Dimethylamine-N-Oxide
Homo sapiens, Harmonizome dataset DrugBank Drug Targets

Link: http://www.drugbank.ca/drugs/DB04147
Set type: drug
Association: protein-drug associations by manual literature curation
Measurement: association by literature curation

Genes (7):
DHODH, PMP2, RHO, MAOB, NFE2L1, CFL1, DSTN
